Gene set: AGE Related Insulin Resistance in Skeletal Muscles
Species: Homo sapiens
Database: Enrichr library Elsevier Pathway Collection
Set type: genes taking part in a curated pathway
Resource: http://www.transgene.ru/disease-pathways/

Genes (22):
- SLC2A4 (solute carrier family 2 member 4)
- MAPK3 (mitogen-activated protein kinase 3)
- GYS2 (glycogen synthase 2)
- NOX4 (NADPH oxidase 4)
- AGER (advanced glycosylation end-product specific receptor)
- XIAP (X-linked inhibitor of apoptosis)
- MAP2K2 (mitogen-activated protein kinase kinase 2)
- AKT1 (AKT serine/threonine kinase 1)
- NFKBIA (NFKB inhibitor alpha)
- BIRC5 (baculoviral IAP repeat containing 5)
- MAPK1 (mitogen-activated protein kinase 1)
- RAF1 (Raf-1 proto-oncogene, serine/threonine kinase)
- PARP1 (poly(ADP-ribose) polymerase 1)
- IKBKB (inhibitor of nuclear factor kappa B kinase subunit beta)
- PDPK1 (3-phosphoinositide dependent protein kinase 1)
- KRAS (KRas proto-oncogene, GTPase)
- BIRC2 (baculoviral IAP repeat containing 2)
- TBC1D4 (TBC1 domain family member 4)
- GSK3B (glycogen synthase kinase 3 beta)
- CREB1 (cAMP responsive element binding protein 1)
- BIRC3 (baculoviral IAP repeat containing 3)
- DIABLO (diablo IAP-binding mitochondrial protein)
